Organism: Mus musculus
Source: Alliance of Genome Resources disease annotations
Evidence codes: IEA electronic annotation

Associated genes (14):
- Cdc45 (cell division cycle 45): implicated via orthology, IEA based on evl-18 (Cel)
- Dgcr8 (DGCR8, microprocessor complex subunit): implicated via orthology, IEA based on pash-1 (Cel)
- Hira (histone cell cycle regulator): implicated via orthology, IEA based on hira-1 (Cel)
- Med15 (mediator complex subunit 15): implicated via orthology, IEA based on mdt-15 (Cel)
- Mrpl40 (mitochondrial ribosomal protein L40): implicated via orthology, IEA based on mrpl-40 (Cel)
- Pi4ka (phosphatidylinositol 4-kinase alpha): implicated via orthology, IEA based on pifk-1A (Cel)
- Prodh (proline dehydrogenase): implicated via orthology, IEA based on prdh-1 (Cel)
- Slc25a1 (solute carrier family 25 (mitochondrial carrier, citrate transporter), member 1): implicated via orthology, IEA based on K11H3.3 (Cel)
- Snap29 (synaptosomal-associated protein 29): implicated via orthology, IEA based on snap-29 (Cel)
- Tango2 (transport and golgi organization 2): implicated via orthology, IEA based on hrg-9 (Cel)
- Tbx1 (T-box 1): implicated via orthology, IEA based on mls-1 (Cel)
- Trmt2a (TRM2 tRNA methyltransferase 2A): implicated via orthology, IEA based on trm-2A (Cel)
- Trmt2b (TRM2 tRNA methyltransferase 2B): implicated via orthology, IEA based on trm-2A (Cel)
- Txnrd2 (thioredoxin reductase 2): implicated via orthology, IEA based on trxr-2 (Cel)

Disease: chromosome 22q11.2 deletion syndrome, distal
A chromosomal deletion syndrome that has material basis in deletion of the chromosome 22q11.2 region, distinct from DiGeorge syndrome and velocardiofacial syndrome.
Identifier: DOID:0060413
Synonyms: DiGeorge syndrome and Velocardiofacial syndrome; distal 22q11.2 microdeletion syndrome
Parent terms: is a 22q11 Deletion Syndrome
